microRNA set: OGN
Species: Homo sapiens
Database: miEAA, miRTarBase mature

microRNAs (1):
- hsa-miR-526b-5p
